HESPERIDIN
Homo sapiens, DGIdb

Targets (5):
- CACNA1B (calcium voltage-gated channel subunit alpha1 B): DTC, TTD
- BAZ2B (bromodomain adjacent to zinc finger domain 2B): DTC
- CTDSP1 (CTD small phosphatase 1): DTC
- HPSE (heparanase): DTC
- APBA1 (amyloid beta precursor protein binding family A member 1): DTC
